Organism: Homo sapiens
Source: miEAA, miRPathDB GO Biological process mature

microRNAs (2):
hsa-miR-21-5p hsa-miR-23b-3p

microRNA set: negative regulation of transcription from RNA polymerase II promoter in response to hypoxia
